# Zoledronate Action Pathway

Organism: Rattus norvegicus
Source: PathWhiz, Enrichment Map gene sets
Note: members projected from human orthologs

Genes (19):
Acat2, Cyp51, Dhcr24, Ebp, Fdft1, Fdps, Ggps1, Hmgcr, Hsd17b7, Idi1, Lipa, Lss, Msmo1, Mvd, Pmvk, Sc5d, Soat1, Sqle, Tm7sf2

Identifier: PW000270
